GO term: RNA polymerase II, holoenzyme
Species: Xenopus tropicalis
Database: Gene Ontology annotations
Description: A nuclear DNA-directed RNA polymerase complex containing an RNA polymerase II core enzyme as well as additional proteins and transcription factor complexes, that are capable of promoter recognition and transcription initiation from an RNA polymerase II promoter in vivo. These additional components may include general transcription factor complexes TFIIA, TFIID, TFIIE, TFIIF, or TFIIH, as well as Mediator, SWI/SNF, GCN5, or SRBs and confer the ability to recognize promoters.
Identifier: GO:0016591
Synonyms: DNA-directed RNA polymerase II, holoenzyme
Parent terms: is a nuclear DNA-directed RNA polymerase complex
Child terms with annotated genes: RNA polymerase II, core complex (14); transcription factor TFIID complex (16); transcription factor TFIIA complex (3); transcription factor TFIIE complex (3); transcription factor TFIIF complex (2); transcription factor TFIIH holo complex (9); Cdc73/Paf1 complex (6); transcription factor TFTC complex (1)
Aspect: cellular component
Evidence codes: IEA electronic annotation

Genes annotated directly (1):
- gtf2f2 (general transcription factor IIF subunit 2): part of, IEA

Further genes annotated to more specific terms (53):
- taf12 (TATA-box binding protein associated factor 12)
- gtf2a2 (general transcription factor IIA 2)
- ccnh (cyclin H)
- polr2l (RNA polymerase II, I and III subunit L gene 1)
- sirt5 (sirtuin 5)
- polr2d (polymerase (RNA) II (DNA directed) polypeptide D)
- tbp (TATA-box binding protein)
- taf2 (TATA-box binding protein associated factor 2)
- polr2c (polymerase (RNA) II (DNA directed) polypeptide C, 33kDa)
- taf6 (TATA-box binding protein associated factor 6)
- polr2b (polymerase (RNA) II (DNA directed) polypeptide B, 140kDa)
- taf8 (TATA-box binding protein associated factor 8)
- gtf2h4 (general transcription factor IIH subunit 4)
- mnat1 (MNAT1, CDK activating kinase assembly factor)
- gtf2f1 (general transcription factor IIF subunit 1)
- gtf2e1 (general transcription factor IIE subunit 1)
- ercc3 (excision repair cross-complementation group 3)
- polr2m (RNA polymerase II subunit M)
- taf4b (TATA-box binding protein associated factor 4b)
- cdk7 (cyclin-dependent kinase 7)
- polr2f (polymerase (RNA) II subunit F)
- taf4 (TATA-box binding protein associated factor 4)
- gtf2h5 (general transcription factor IIH subunit 5)
- ctr9 (CTR9 homolog, Paf1/RNA polymerase II complex component)
- polr2j (polymerase (RNA) II (DNA directed) polypeptide J, 13.3kDa)
- gtf2h3 (general transcription factor IIH subunit 3)
- gtf2h2 (general transcription factor IIH subunit 2)
- taf5l (TATA-box binding protein associated factor 5 like)
- taf7L (TATA-box binding protein associated factor 7 like)
- gtf2e2 (general transcription factor IIE subunit 2)
- taf1 (TATA-box binding protein associated factor 1)
- gtf2e1.2 (general transcription factor IIE, polypeptide 1, alpha 56kDa, gene 2)
- taf6l (TATA-box binding protein associated factor 6 like)
- rtf1 (RTF1 homolog, Paf1/RNA polymerase II complex component)
- gtf2a1l (general transcription factor IIA 1-like)
- polr2h (polymerase (RNA) II subunit H)
- taf10 (TATA-box binding protein associated factor 10)
- polr2i (polymerase (RNA) II subunit I)
- polr2a (RNA polymerase II subunit A)
- gtf2a1 (general transcription factor IIA 1)
- leo1 (LEO1 homolog, Paf1/RNA polymerase II complex component)
- polr2k (polymerase (RNA) II subunit K)
- taf11 (TATA-box binding protein associated factor 11)
- taf3 (TATA-box binding protein associated factor 3)
- cdc73 (cell division cycle 73)
- polr2l.2 (polymerase (RNA) II (DNA directed) polypeptide L, 7.6kDa, gene 2)
- taf9b (TATA-box binding protein associated factor 9b)
- paf1 (PAF1 homolog, Paf1/RNA polymerase II complex component)
- taf13 (TATA-box binding protein associated factor 13)
- polr2e (polymerase (RNA) II (DNA directed) polypeptide E, 25kDa)
- taf5 (TATA-box binding protein associated factor 5)
- gtf2h1 (general transcription factor IIH subunit 1)
- skic8 (SKI8 subunit of superkiller complex)
